# L-glutamate transmembrane transport

Organism: Canis lupus familiaris
Source: Gene Ontology annotations
Aspect: biological process
Evidence codes: IBA biological aspect of ancestor; IEA electronic annotation

The directed movement of L-glutamate across a membrane by means of some agent such as a transporter or a pore.

Genes annotated directly: involved in, IEA (12):
SLC17A6, SLC17A7, SLC17A8, SLC1A2, SLC1A3, SLC1A5, SLC25A22, SLC38A6, SLC3A1, SLC7A11, TTYH2, TTYH3

Genes annotated directly: involved in, IBA; IEA (8):
- SLC25A18 (solute carrier family 25 member 18)
- SLC1A7 (solute carrier family 1 member 7)
- SLC1A6 (solute carrier family 1 member 6)
- SLC1A4 (solute carrier family 1 member 4)
- SLC1A1 (solute carrier family 1 member 1)
- SLC25A13 (solute carrier family 25 member 13)
- SLC25A12 (solute carrier family 25 member 12)
- A0A8I3NC10

Identifier: GO:0015813
Parent terms: is a L-glutamate import; is a L-alpha-amino acid transmembrane transport
Child terms with annotated genes: L-glutamate import across plasma membrane (4)
